Organism: Homo sapiens
Source: Harmonizome dataset ChEA Transcription Factor Targets
Set type: transcription factor
Association: target gene-transcription factor associations from low-throughput or high-throughput transcription factor functional studies
Measurement: association by data aggregation

Genes (174):
ABCA7, ABI3, ACSL4, ACTB, ADGRG1, ADORA2B, ADRA1D, AGFG1, AIFM3, AIRIM, ALX4, ANK2, ANKMY2, APOA1, ARAP1, ARC, ARF1, ARHGAP22, ARID2, ARL4D, ARL6IP5, ASGR2, B4GALNT1, BATF3, BMP2K,
C2CD2L, C9orf43, CAMKK1, CAPN1, CBFA2T3, CBLN3, CCDC120, CDC25B, CFAP157, CHST1, COL9A3, CPD, CPSF7, CRTC2, CRYM, CSTB, CTDSP2, CYC1, DAPK2, DCLK3, DNAJB2, DNM1, DYRK1B, ECE1, ECE2,
EMC9, EP300, ERCC1, EVA1B, FAM110D, FCHSD1, FGF11, FGF2, FGF21, FIGN, FZD1, GAS2L1, GATA5, GNAS, GNAT1, GNG8, GNGT2, HERPUD1, HES5, HRAS, HS6ST1, HSD17B4, HTRA1, IFITM1, IGF1,
IGFBPL1, IPO5, IRX5, ITIH3, ITIH4, KCNIP3, L3MBTL4, LAMP1, LHFPL6, LIMS2, LMO2, LSAMP, MAFB, MAG, MAPK12, MED29, MEF2C, MLEC, MMRN2, MRGPRF, MTA1, MTFP1, MTRF1L, MTSS1, MYH14,
MYOM2, NFKBIB, NR4A1, NRBP1, OBSL1, OLFM1, OTUD5, P2RX5, P4HA2, PAX3, PCGF2, PDE2A, PDGFB, PDGFRB, PER2, PHAF1, PHF1, PHF6, PLXNA4, PNPLA7, POU4F1, POU4F2, PPP1R16A, PTGER2, QTRT1,
RAB11FIP5, RBSN, RHBG, RIBC2, RNF31, RRM1, RSPH14, RTL4, RXRA, S100A1, SCT, SH2B2, SH3BP2, SIRT5, SIVA1, SLC12A4, SLC17A7, SLC25A22, SLC25A45, SLC26A11, SLC41A3, SMPDL3A, SMS, SOD1, SOX11,
SP1, SS18L1, SSH2, STXBP2, SYNC, TARBP2, TF, TFF3, THBS3, TMC8, TMCO6, TMEM54, TMUB1, TNFRSF14, TNIP2, TOP1, TREX1, TRIM62, TVP23B, UBA52, VDAC1, YIPF1, ZBP1, ZNF76

Set: THRA
thyroid hormone receptor, alpha. The protein encoded by this gene is a nuclear hormone receptor for triiodothyronine. It is one of the several receptors for thyroid hormone, and has been shown to mediate the biological activities of thyroid hormone. Knockout studies in mice suggest that the different receptors, while having certain extent of redundancy, may mediate different functions of thyroid hormone. Alternatively spliced transcript variants encoding distinct isoforms have been reported. [provided by RefSeq, Jul 2008] (NCBI Entrez Gene Database, 7067)
Link: http://www.ncbi.nlm.nih.gov/gene/7067
